Skin - Sun Exposed (Lower Leg) Male 30-39
Homo sapiens, Enrichr library GTEx Tissues V8 2023

Set type: genes expressed above or below average in a tissue or tissue sample
Resource: https://gtexportal.org/home/

Up-regulated or higher (100):
AADACL2, ABCA12, ABHD12B, ACER1, ADGRF2P, ADGRF4, ALOX12B, ALOXE3, ANKRD35, ANXA9, ASPRV1, ATP13A5, ATP6V1C2, BPIFC, CALML5, CASP14, CDSN, CTNNBIP1, CYP4F22, DCD, DEGS2, DLX3, DMKN, DSC1, DSG1,
EFNA3, EFNA4, EPHB3, EPHX3, FAM110A, FLG, FLG2, FOXN1, GAN, GJB3, GSDMA, HELT, HOXC12, HS3ST6, IDE, IFFO2, IL17RE, IL36B, IL36RN, KCNK7, KLC3, KLK5, KLK7, KPLCE, KPRP,
KRT10, KRT2, KRT23, KRT80, LCE1A, LCE1B, LCE1C, LCE1D, LCE1E, LCE1F, LCE2A, LCE2B, LCE2C, LCE2D, LCE4A, LCE6A, LIPM, LY6G6C, LYPD5, NKPD1, NLRP10, PKP1, PLA2G2F, PLA2G4E, PLA2G4F,
PNLIPRP3, PNPLA1, POF1B, PSAPL1, RDH12, SACK1C, SACK1G, SAPCD1, SBSN, SDR42E1, SDR9C7, SERPINA12, SERPINB12, SLC46A2, TGM5, THEM5, TINCR, TMEM45A, TMEM86A, TMPRSS13, TREX2, TUFT1, UNC93A, WFDC5, XKRX
